positive regulation of DNA-templated DNA replication
Bos taurus, Gene Ontology annotations

Any process that activates or increases the frequency, rate or extent of DNA-templated DNA replication.

Identifier: GO:2000105
Synonyms: positive regulation of DNA-dependent DNA replication
Parent terms: is a positive regulation of DNA replication; is a regulation of DNA-templated DNA replication
Regulates: positively regulates DNA-templated DNA replication
Child terms with annotated genes: positive regulation of nuclear cell cycle DNA replication (3); positive regulation of DNA endoreduplication (2); positive regulation of mitochondrial DNA replication (2)
Aspect: biological process
Evidence codes: IEA electronic annotation; ISS sequence or structural similarity

Genes annotated directly (1):
- AGER (advanced glycosylation end-product specific receptor): involved in, IEA; ISS

Further genes annotated to more specific terms (7):
- ATRX (ATRX chromatin remodeler)
- DBF4 (DBF4 zinc finger)
- DBF4B (DBF4 zinc finger B)
- E2F7 (E2F transcription factor 7)
- E2F8 (E2F transcription factor 8)
- ENDOG (endonuclease G)
- SSBP1 (single stranded DNA binding protein 1)
